Organism: Xenopus tropicalis
Source: Alliance of Genome Resources disease annotations
Evidence codes: IEA electronic annotation

Associated genes (1):
- dgat1 (diacylglycerol O-acyltransferase 1): implicated via orthology, IEA based on DGAT1 (Hsa)

Disease: congenital diarrhea 7 with exudative enteropathy
A congenital diarrhea characterized by early-onset nonbloody watery diarrhea and unresponsiveness to soy-based or elemental formulas that has material basis in homozygous or compound heterozygous mutation in the DGAT1 gene on chromosome 8q24.
Identifier: DOID:0060778
Synonyms: congenital chronic diarrhea with exudative enteropathy; congenital chronic diarrhea with protein-losing enteropathy; congenital chronic diarrhoea with exudative enteropathy; congenital chronic diarrhoea with protein-losing enteropathy; congenital diarrhoea 7 with exudative enteropathy; DIAR7
Parent terms: is a autosomal recessive disease; is a congenital diarrhea; is a Infantile Diarrhea
